Organism: Homo sapiens
Source: miEAA, miRWalk GO mature

microRNAs (29):
hsa-let-7a-5p, hsa-let-7b-5p, hsa-miR-103a-3p, hsa-miR-10a-5p, hsa-miR-122-5p, hsa-miR-125b-5p, hsa-miR-1260b, hsa-miR-133a-3p, hsa-miR-155-5p, hsa-miR-16-5p, hsa-miR-186-5p, hsa-miR-192-5p, hsa-miR-193b-3p, hsa-miR-197-3p, hsa-miR-200c-3p, hsa-miR-203a-3p, hsa-miR-215-5p, hsa-miR-224-5p, hsa-miR-24-3p, hsa-miR-26b-5p, hsa-miR-27b-3p, hsa-miR-29a-3p, hsa-miR-335-5p, hsa-miR-375-3p, hsa-miR-484,
hsa-miR-615-3p, hsa-miR-7-5p, hsa-miR-769-3p, hsa-miR-877-3p

microRNA set: GO0030315 t tubule
